# ZNF491 (zinc finger protein 491)

Organism: Homo sapiens
Source: GTRD 20.06
Method: at least one ChIP-seq meta-cluster of the factor in the promoter, -1000 to +100 bp from the transcription start site

Bound genes (11):
TLK2, F12, GCHFR, VWA7, ENSG00000232743, PCAT19, AL627171.1, IFI44L, ENSG00000197182, ENSG00000241990, GRK6
